Set: Streptozotocin Diabetes
Species: Homo sapiens
Database: Harmonizome dataset DisGeNET Gene-Disease Associations
Link: https://www.disgenet.org/browser/0/1/0/C0038433
Set type: disease
Association: gene-disease associations curated from genetic association studies
Measurement: genetic association by data aggregation from genome-wide association and other genetic association studies

Genes (112):
ACE, ACOT1, ACOX1, ACSL1, ADRA1A, ADRB3, AGT, AIFM1, AOC3, ATF3, ATP2A2, ATP2A3, BAX, BCL2, BCL2L1, BDKRB1, CASP3, CAT, CAV1, CAV3, CCL20, CD68, CHRM2, CPT1A, CPT1B,
CX3CL1, CYBA, CYBB, CYP1A1, CYP2B6, CYP3A5, CYP4A11, EDN1, ESRRA, FAS, FGF21, FOXO3, GCK, GPAM, GPD2, GPX1, GSR, HK1, HMOX1, HSD11B1, IAPP, ICAM1, ID1, IFNG, IGF1,
IL1B, IL6, INSR, IRS1, IRS2, KCNJ11, LEP, LEPR, MAP3K5, MFGE8, MMP2, MMP9, MPO, MT-CO2, MT-ND1, NCF1, NEUROD1, NKX6-1, NOS2, NOS3, NQO1, PAX6, PC, PCK1, PCSK2,
PDK4, PDX1, PFKM, PKLR, PPARA, PPARG, PPARGC1A, PRKCA, PRKCD, PRKCE, PTGS2, RELA, REN, S100A6, S1PR2, S1PR4, S1PR5, SERPINE1, SIRT1, SLC2A2, SLC2A4, SLC9A1, SLC9A3, SNAP25, SOD1,
SOD2, SREBF1, STS, TGFB1, TIMP1, TIMP2, TNF, TNFRSF1A, TP53, UCP2, VEGFA, YWHAH
